# establishment of protein localization to endoplasmic reticulum

Organism: Mus musculus
Source: Gene Ontology annotations
Aspect: biological process
Evidence codes: ISO sequence orthology

The directed movement of a protein to a specific location in the endoplasmic reticulum.

Genes annotated directly (1):
- Ryr2 (ryanodine receptor 2, cardiac): involved in, ISO

Further genes annotated to more specific terms (61):
Arxes1, Arxes2, Bag6, Edem1, Folr1, Folr2, Get1, Get3, Get4, Glp1r, Gm22567, Gm22649, Gm22701, Gm22876, Gm23153, Gm24105, Gm24514, Gm24576, Gm24809, Gm24812, Gm25072, Gm25574, Gm25687, Gm25735, Gm26461,
Herpud1, Hspa5, Macf1, Man1a, Rab10, Rab3gap1, Rab3gap2, Rn7s6, Sec61a1, Sec61a2, Sec61b, Sec61g, Sec62, Sec63, Sgta, Sgtb, Spcs1, Spcs2, Spcs3, Srp14, Srp19, Srp54a, Srp54c, Srp68, Srp72,
Srp9, Srpra, Srprb, Ssr3, Tram1, Tram1l1, Tram2, Ubl4a, Vps54, Zfand2a, Zfand2b

Identifier: GO:0072599
Synonyms: establishment of protein localisation to endoplasmic reticulum; establishment of protein localisation to ER; establishment of protein localization in endoplasmic reticulum; establishment of protein localization to ER
Parent terms: is a establishment of protein localization to organelle
Child terms with annotated genes: protein targeting to ER (58); establishment of protein localization to endoplasmic reticulum membrane (3)
